Organism: Mus musculus
Source: Gene Ontology annotations
Aspect: biological process
Evidence codes: IEA electronic annotation; ISO sequence orthology

Genes annotated directly (1):
- Fis1 (fission, mitochondrial 1): involved in, IEA; ISO

Further genes annotated to more specific terms (9):
Cyp4f15, Atp5pf, Agtr2, Thbs1, Hrh2, Irs2, Akt1, Akt2, Acsl4

GO term: negative regulation of fatty acid transport
Any process that stops, prevents, or reduces the frequency, rate or extent of fatty acid transport.
Identifier: GO:2000192
Parent terms: is a negative regulation of lipid transport; is a negative regulation of organic acid transport; is a regulation of fatty acid transport
Regulates: negatively regulates fatty acid transport
Child terms with annotated genes: negative regulation of icosanoid secretion (5); negative regulation of long-chain fatty acid import into cell (4)
